Organism: Homo sapiens
Source: Human Phenotype Ontology gene annotations

Genes with this phenotype in their diseases (4):
- ABHD5 (abhydrolase domain containing 5, lysophosphatidic acid acyltransferase): Neutral lipid storage disease with ichthyosis (ORPHA:98907, occasional)
- PRNP (prion protein (Kanno blood group)): Inherited Creutzfeldt-Jakob disease (ORPHA:282166, frequent)
- TPI1 (triosephosphate isomerase 1): Triose phosphate-isomerase deficiency (ORPHA:868, very frequent)
- TREX1 (three prime repair exonuclease 1): retinal vasculopathy with cerebral leukoencephalopathy and systemic manifestations (OMIM:192315)

Phenotype: Central nervous system degeneration
Identifier: HP:0007009
Synonyms: CNS degeneration
Parent terms: is a Atrophy/Degeneration affecting the central nervous system
